# PURA-related severe neonatal hypotonia-seizures-encephalopathy syndrome due to a point mutation ORPHA:438216

Organism: Homo sapiens
Source: Enrichr library Orphanet Augmented 2021
Set type: genes associated with a disease
Resource: http://www.orphadata.org/

Genes (101):
- AAK1 (AP2 associated kinase 1)
- ADAM32 (ADAM metallopeptidase domain 32)
- AKAP11 (A-kinase anchoring protein 11)
- AL354822
- ASH1L (ASH1 like histone lysine methyltransferase)
- ASPA (aspartoacylase)
- BLOC1S6 (biogenesis of lysosomal organelles complex 1 subunit 6)
- BMPR2 (bone morphogenetic protein receptor type 2)
- C5orf63 (chromosome 5 open reading frame 63)
- CCDC122 (coiled-coil domain containing 122)
- CCDC91 (coiled-coil domain containing 91)
- CCSER2 (coiled-coil serine rich protein 2)
- CFAP69 (cilia and flagella associated protein 69)
- CHD9 (chromodomain helicase DNA binding protein 9)
- CLIP1 (CAP-Gly domain containing linker protein 1)
- CLN5 (CLN5 lysosomal BMP synthase)
- CLOCK (clock circadian regulator)
- CPEB3 (cytoplasmic polyadenylation element binding protein 3)
- CPEB4 (cytoplasmic polyadenylation element binding protein 4)
- CYP46A1 (cytochrome P450 family 46 subfamily A member 1)
- DBT (dihydrolipoamide branched chain transacylase E2)
- DCAF10 (DDB1 and CUL4 associated factor 10)
- DGKH (diacylglycerol kinase eta)
- DPP8 (dipeptidyl peptidase 8)
- EEA1 (early endosome antigen 1)
- ELK4 (ETS transcription factor ELK4)
- FAM241A (family with sequence similarity 241 member A)
- FBXL17 (F-box and leucine rich repeat protein 17)
- FBXL3 (F-box and leucine rich repeat protein 3)
- FBXO15 (F-box protein 15)
- FRK (fyn related Src family tyrosine kinase)
- HCFC2 (host cell factor C2)
- HOOK3 (hook microtubule tethering protein 3)
- IGIP (IgA inducing protein)
- JMY (junction mediating and regulatory protein, p53 cofactor)
- KLF9 (KLF transcription factor 9)
- KPNA5 (karyopherin subunit alpha 5)
- LMBRD2 (LMBR1 domain containing 2)
- LNPEP (leucyl and cystinyl aminopeptidase)
- LNPK (lunapark, ER junction formation factor)
- LYRM7 (LYR motif containing 7)
- MAN1A2 (mannosidase alpha class 1A member 2)
- MBNL2 (muscleblind like splicing regulator 2)
- MIGA1 (mitoguardin 1)
- MINDY2 (MINDY lysine 48 deubiquitinase 2)
- MIPOL1 (mirror-image polydactyly 1)
- MKLN1 (muskelin 1)
- MOSMO (modulator of smoothened)
- MYO9A (myosin IXA)
- NAPEPLD (N-acyl phosphatidylethanolamine phospholipase D)
- NAPG (NSF attachment protein gamma)
- NEK1 (NIMA related kinase 1)
- NFIA (nuclear factor I A)
- NIPAL3 (NIPA like domain containing 3)
- NOPCHAP1 (NOP protein chaperone 1)
- OXR1 (oxidation resistance 1)
- PCGF5 (polycomb group ring finger 5)
- PFN1P2 (profilin 1 pseudogene 2)
- PHC3 (polyhomeotic homolog 3)
- PLA2G12A (phospholipase A2 group XIIA)
- PLEKHA3 (pleckstrin homology domain containing A3)
- POLK (DNA polymerase kappa)
- PPARA (peroxisome proliferator activated receptor alpha)
- PREPL (prolyl endopeptidase like)
- PTGR3 (prostaglandin reductase 3)
- PURA (purine rich element binding protein A)
- PUS7L (pseudouridine synthase 7 like)
- RAB21 (RAB21, member RAS oncogene family)
- RAB22A (RAB22A, member RAS oncogene family)
- RALGAPA1 (Ral GTPase activating protein catalytic subunit alpha 1)
- REV3L (REV3 like, DNA directed polymerase zeta catalytic subunit)
- RPAP2 (RNA polymerase II associated protein 2)
- RUFY2 (RUN and FYVE domain containing 2)
- SAR1B (secretion associated Ras related GTPase 1B)
- SEC62 (SEC62 preprotein translocation factor)
- SECISBP2L (SECIS binding protein 2 like)
- SLC30A4 (solute carrier family 30 member 4)
- SYNJ2BP (synaptojanin 2 binding protein)
- SYT15 (synaptotagmin 15)
- TAOK1 (TAO kinase 1)
- TBC1D8B (TBC1 domain family member 8B)
- TMEM106B (transmembrane protein 106B)
- TMEM212 (transmembrane protein 212)
- TOGARAM1 (TOG array regulator of axonemal microtubules 1)
- TRIP11 (thyroid hormone receptor interactor 11)
- TULP4 (TUB like protein 4)
- UBR3 (ubiquitin protein ligase E3 component n-recognin 3)
- UHMK1 (U2AF homology motif kinase 1)
- UNC13C (unc-13 homolog C)
- YIPF4 (Yip1 domain family member 4)
- ZBTB20 (zinc finger and BTB domain containing 20)
- ZBTB38 (zinc finger and BTB domain containing 38)
- ZBTB41 (zinc finger and BTB domain containing 41)
- ZC3H6 (zinc finger CCCH-type containing 6)
- ZHX1 (zinc fingers and homeoboxes 1)
- ZHX3 (zinc fingers and homeoboxes 3)
- ZNF148 (zinc finger protein 148)
- ZNF280D (zinc finger protein 280D)
- ZNF37A (zinc finger protein 37A)
- ZNF471 (zinc finger protein 471)
- ZYG11B (zyg-11 family member B, cell cycle regulator)
